Organism: Caenorhabditis elegans
Source: WormBase anatomy annotations

Genes expressed here (4):
- B0207.5 (SUEL-type lectin domain-containing protein): WBPaper00050231
- itr-1 (Inositol 1,4,5-trisphosphate receptor itr-1): WBPaper00026608
- plc-3 (1-phosphatidylinositol 4,5-bisphosphate phosphodiesterase gamma plc-3): WBPaper00026608; WBPaper00032000
- try-5 (Trypsin-like protease try-5): WBPaper00040451

Structure: vas deferens valve cell
Cell of the vas deferens valve region.
Identifier: WBbt:0008441
Parent terms: is a gon male vdef; is a vas deferens valve region
